ZHX3 (zinc fingers and homeoboxes 3)
Homo sapiens, ChEA3 tissue library, breast

Content: genes co-expressed with the factor in samples of this tissue

Co-expressed genes (300):
DCTN5, SETD7, AP4E1, BCAS3, WDFY3, HIPK1, ERCC6L2, TRIM37, AREL1, PRICKLE2, NOTCH2, MED13, CHD8, SLC25A24, TCFL5, USP32, NCOA3, RPS6KB1, ATP2B1, IRS1, INTS2, APPBP2, BTBD7, ATXN1L, SIKE1,
ZBED6, TMEM245, PSMD6, HEATR6, VANGL1, BRIP1, DCAF7, CSDE1, NRAS, UBE4A, SF3B3, AKAP11, FTSJ3, PHLPP2, CAMSAP1, ZDHHC20, SNTB2, CHD6, DNAJC13, FAT4, TBX2, GAPVD1, BACE1, TLK2, PTPN11,
ATG2B, NRCAM, PRMT6, RPL23AP81, ADGRG6, DYNC1H1, GTF3C1, CDC42BPB, RFWD3, TANC2, KLHL36, TEAD1, TRRAP, GLG1, TRPC1, PPM1D, AP1G1, CLTC, HECTD1, SMG8, DIP2C, TRAPPC10, UBR5, DDX6, SCRN1,
SOCS4, POLR1A, MTX3, PIK3R4, DICER1, SMAD3, LMBR1, DCLRE1B, HSPD1P11, PRR11, PDPR, ASXL2, NMD3, GEMIN5, DPY19L4, NSD1, MAPKAP1, TRIM25, TTF2, ADAMTS19, LRRC58, ATXN7, SPTSSB, GCN1, ZNF510,
NBPF1, DMXL2, SIPA1L1, ZNF217, PCDHGB5, INPP4B, TMED8, SUPT16H, TUBD1, CIT, UBE3C, UBFD1, FAM106DP, UBR3, RAB22A, ARHGAP35, FAM168A, SPPL2A, CCDC85C, APC, XPO4, CAND1, UGDH, FUBP3, ATP8B2,
ELK4, FBXW11, KDM5B, HIF1A, NUCKS1, HELZ, ATMIN, NOMO3, CDYL2, PTPRG, TRAM2, XPO5, TPTE, PCDHGB1, ZFP1, SEMA3C, SYTL2, PDE8A, PARD6B, RBM12B, BIRC6, RC3H2, NCBP1, DSCAM, CLPB,
TOP2B, LARP4, SIX4, DDB1, ATP11C, TMOD3, SKA2, CYB561D1, SMARCD2, E2F7, FIGN, SDK1, TRIO, B3GALNT1, SFXN1, CSTF1, TMEM184C, TRPM7, NBEA, GAN, BRCA2, BCAS2, CKAP5, RHOBTB3, TNPO1,
IREB2, DIDO1, RAPGEF2, BBS10, TRIP12, MTMR4, MAN2A1, NACC2, GPRASP2, PPP6R3, FKTN, SULF2, C6orf120, EIF4B, THOC7, ZNF507, YLPM1, AMIGO1, KAT14, ECPAS, PARG, RP3-382I10.7, TBC1D5, SPTLC1, BAGE2,
SLC9A2, BZW1, PPP1R15B, RAD51C, ANKIB1, EIF4G1, USP22, MAP10, SYT10, SLC2A3P4, RBM12, CEP15, MAPK6, PRDM4, NRP1, PCDHAC2, PLCG1, PRELID3B, CCDC83, HTT, MAPK14, STXBP5, MBLAC2, FBXO21, GTF3C4,
PFDN4, TMEM64, CERS2, SUMO3, SLC38A1, PICALM, STRIP1, NCAPG2, DHX40, ARPP19, UGGT1, EPG5, ZKSCAN2, HUWE1, ZMYND11, POLR3B, SLC44A1, GTF2I, DNMBP, EPB41L5, ANKRD18EP, RAD23B, VHL, ZNF572, MTND2P40,
ATP9A, NOL11, RBAK, TRIM33, HMCN1, AFF4, NELFCD, ANAPC1, TXNRD3, MYOF, RTF2, C6orf89, PCYOX1, NUP205, ZNF398, RPL7L1, CUX1, TSPYL1, PPP4R1L, ARNT, SPRING1, ADAT1, ADRA2C, NANP, FAF2,
LSS, PRKAR1A, CSNK1G1, XRN2, ACBD5, PALS1, CLOCK, RPE, WDR36, SLC35B4, DNAJC5, SYNJ2BP, TDP1, NSD2, GTF2A1, EPHA4, PCYT1A, FADS1, SATB2, ARCN1, TEX10, SCAF8, CPNE3, FBXW8, MSL3B
